Organism: Homo sapiens
Source: Orphanet rare diseases and associated genes

Associated genes (1):
- THOC2 (THO complex subunit 2): disease-causing germline mutation(s) (loss of function), PMID:26166480

Disease: X-linked intellectual disability-short stature-overweight syndrome
X-linked intellectual disability-short stature-overweight syndrome is a multiple congenital anomalies syndrome characterized by borderline to severe intellectual disability, speech delay, short stature, elevated body mass index, a pattern of truncal obesity (reported in older males), and variable neurologic features (e.g. hypotonia, tremors, gait disturbances, behavioral problems, and seizure disorders). Less common manifestations include microcephaly, microorchidism and/or microphallus. Dysmorphic features have been reported in some patients but no consistent pattern has been noted.
Identifier: ORPHA:457240
Parent terms: is a Malformation syndrome with short stature; is a Multiple congenital anomalies/dysmorphic syndrome-intellectual disability; is a Genetic multiple congenital anomalies/dysmorphic syndrome-intellectual disability; is a Genetic malformation syndrome with short stature
